# oxidoreductase activity, acting on NAD(P)H

Organism: Mus musculus
Source: Gene Ontology annotations
Aspect: molecular function
Evidence codes: IBA biological aspect of ancestor; IDA direct assay; IEA electronic annotation; ISO sequence orthology

Catalysis of an oxidation-reduction (redox) reaction in which NADH or NADPH acts as a hydrogen or electron donor and reduces a hydrogen or electron acceptor.

Genes annotated directly (3):
- Aifm3 (apoptosis-inducing factor, mitochondrion-associated 3): enables, IBA
- Miox (myo-inositol oxygenase): enables, IDA PMID:10944187
- Aifm1 (apoptosis-inducing factor, mitochondrion-associated 1): enables, ISO

Genes annotated directly: enables, IEA (6):
- Ndufs3 (NADH:ubiquinone oxidoreductase core subunit S3)
- Ndufs1 (NADH:ubiquinone oxidoreductase core subunit S1)
- Ndufs8 (NADH:ubiquinone oxidoreductase core subunit S8)
- Ndor1 (NADPH dependent diflavin oxidoreductase 1)
- mt-Nd4l (NADH dehydrogenase 4L, mitochondrial)
- Ndufs2 (NADH:ubiquinone oxidoreductase core subunit S2)

Further genes annotated to more specific terms (65):
- Ncf1 (neutrophil cytosolic factor 1)
- Mical1 (microtubule associated monooxygenase, calponin and LIM domain containing 1)
- mt-Nd4 (NADH dehydrogenase 4, mitochondrial)
- Fmo9 (flavin containing monooxygenase 9)
- Nqo2 (N-ribosyldihydronicotinamide quinone reductase 2)
- Vat1 (vesicle amine transport 1)
- Akr1c14 (aldo-keto reductase family 1, member C14)
- Cyb5rl (cytochrome b5 reductase-like)
- Ndufv2 (NADH:ubiquinone oxidoreductase core subunit V2)
- Rtn4ip1 (reticulon 4 interacting protein 1)
- Ndufa9 (NADH:ubiquinone oxidoreductase subunit A9)
- mt-Nd3 (NADH dehydrogenase 3, mitochondrial)
- Nox1 (NADPH oxidase 1)
- Akr1cl (aldo-keto reductase family 1, member C-like)
- Ncf2 (neutrophil cytosolic factor 2)
- Cyb5r2 (cytochrome b5 reductase 2)
- Cyba (cytochrome b-245, alpha polypeptide)
- mt-Nd2 (NADH dehydrogenase 2, mitochondrial)
- Akr1c6 (aldo-keto reductase family 1, member C6)
- Ambp (alpha 1 microglobulin/bikunin precursor)
- Akr1c21 (aldo-keto reductase family 1, member C21)
- mt-Nd1 (NADH dehydrogenase 1, mitochondrial)
- Vat1l (vesicle amine transport protein 1 like)
- Nox3 (NADPH oxidase 3)
- Ndufv1 (NADH:ubiquinone oxidoreductase core subunit V1)
- Ndufa10 (NADH:ubiquinone oxidoreductase subunit A10)
- Cbr1 (carbonyl reductase 1)
- Cbr3 (carbonyl reductase 3)
- Cbr4 (carbonyl reductase 4)
- Aifm2 (apoptosis-inducing factor, mitochondrion-associated 2)
- Cryz (crystallin, zeta)
- Cyb5r1 (cytochrome b5 reductase 1)
- Cyb5r3 (cytochrome b5 reductase 3)
- Akr1c18 (aldo-keto reductase family 1, member C18)
- Fmo13 (flavin containing monooxygenase 13)
- Akr1c12 (aldo-keto reductase family 1, member C12)
- Ndufs7 (NADH:ubiquinone oxidoreductase core subunit S7)
- Txnrd1 (thioredoxin reductase 1)
- Enox1 (ecto-NOX disulfide-thiol exchanger 1)
- Dhrs4 (dehydrogenase/reductase 4)
- Dcxr (dicarbonyl L-xylulose reductase)
- Nqo1 (NAD(P)H dehydrogenase, quinone 1)
- Nox4 (NADPH oxidase 4)
- Akr1c20 (aldo-keto reductase family 1, member C20)
- Akr1c13 (aldo-keto reductase family 1, member C13)
- Duox2 (dual oxidase 2)
- Ndufa2 (NADH:ubiquinone oxidoreductase subunit A2)
- Aldh7a1 (aldehyde dehydrogenase family 7, member A1)
- Mtrr (5-methyltetrahydrofolate-homocysteine methyltransferase reductase)
- mt-Nd6 (NADH dehydrogenase 6, mitochondrial)
- Duox1 (dual oxidase 1)
- Ndufs4 (NADH:ubiquinone oxidoreductase core subunit S4)
- Nos3 (nitric oxide synthase 3, endothelial cell)
- Akr1c19 (aldo-keto reductase family 1, member C19)
- Cybb (cytochrome b-245, beta polypeptide)
- Kmo (kynurenine 3-monooxygenase)
- Fmo5 (flavin containing monooxygenase 5)
- Cbr1b (carbonyl reductase 1B)
- mt-Nd5 (NADH dehydrogenase 5, mitochondrial)
- Pyroxd1 (pyridine nucleotide-disulphide oxidoreductase domain 1)
- Ndufb7 (NADH:ubiquinone oxidoreductase subunit B7)
- Cyb5r4 (cytochrome b5 reductase 4)
- Mical2 (microtubule associated monooxygenase, calponin and LIM domain containing 2)
- Por (cytochrome p450 oxidoreductase)
- Adh4 (alcohol dehydrogenase 4 (class II), pi polypeptide)

Identifier: GO:0016651
Parent terms: is a oxidoreductase activity
Child terms with annotated genes: NADH dehydrogenase activity (26); NADPH dehydrogenase activity (11); oxidoreductase activity, acting on NAD(P)H, heme protein as acceptor (9); oxidoreductase activity, acting on NAD(P)H, quinone or similar compound as acceptor (42); oxidoreductase activity, acting on NAD(P)H, oxygen as acceptor (20); methylselenol reductase activity (1); methylseleninic acid reductase activity (1)
